Curated gene-disease associations, Comparative Toxicogenomics Database
Organism: Homo sapiens
Each line gives the genes, then the name.

MT1 (PMID 30096613); MT2 (PMID 30096613); NFE2L2 (PMID 30096613) -> Cardiac Output, Low
PLAT (PMID 9633741) -> Cardiac Tamponade
FLNA (OMIM 314400) -> Cardiac valvular dysplasia, X-linked
DSP (PMID 21193976) -> Cardiomyopathy dilated with woolly hair and keratoderma
AGT (PMID 22497828) -> Cardiomyopathy, Alcoholic
ACTN2 (OMIM 612158) -> Cardiomyopathy, Dilated, 1AA
DSG2 (OMIM 612877) -> Cardiomyopathy, Dilated, 1BB
LDB3 (OMIM 601493) -> Cardiomyopathy, Dilated, 1C
NEXN (OMIM 613122) -> Cardiomyopathy, Dilated, 1CC
TNNT2 (OMIM 601494) -> Cardiomyopathy, Dilated, 1D
RBM20 (OMIM 613172) -> Cardiomyopathy, Dilated, 1DD
SCN5A (OMIM 601154) -> Cardiomyopathy, Dilated, 1E
MYH6 (OMIM 613252) -> Cardiomyopathy, Dilated, 1EE
TNNI3 (OMIM 613286) -> Cardiomyopathy, Dilated, 1FF
EYA4 (OMIM 605362) -> Cardiomyopathy, Dilated, 1J
CSRP3 (OMIM 607482) -> Cardiomyopathy, Dilated, 1M
TCAP (OMIM 607487) -> Cardiomyopathy, Dilated, 1N
PSEN2 (OMIM 613697) -> Cardiomyopathy, Dilated, 1V
TTN (OMIM 604145) -> Cardiomyopathy, Dilated, 1g
DES (OMIM 604765) -> Cardiomyopathy, Dilated, 1i
SGCD (OMIM 606685) -> Cardiomyopathy, Dilated, 1l
ABCC9 (OMIM 608569) -> Cardiomyopathy, Dilated, 1o
PLN (OMIM 609909) -> Cardiomyopathy, Dilated, 1p
MYH7 (OMIM 613426) -> Cardiomyopathy, Dilated, 1s
PSEN1 (OMIM 613694) -> Cardiomyopathy, Dilated, 1u
VCL (OMIM 611407) -> Cardiomyopathy, Dilated, 1w
FKTN (OMIM 611615) -> Cardiomyopathy, Dilated, 1x
TPM1 (OMIM 611878) -> Cardiomyopathy, Dilated, 1y
TNNC1 (OMIM 611879) -> Cardiomyopathy, Dilated, 1z
TNNI3 (OMIM 611880) -> Cardiomyopathy, Dilated, 2a
MYL2 (OMIM 608758) -> Cardiomyopathy, Familial Hypertrophic, 10
ACTC1 (OMIM 612098) -> Cardiomyopathy, Familial Hypertrophic, 11
TNNC1 (OMIM 613243) -> Cardiomyopathy, Familial Hypertrophic, 13
MYH6 (OMIM 613251) -> Cardiomyopathy, Familial Hypertrophic, 14
VCL (OMIM 613255) -> Cardiomyopathy, Familial Hypertrophic, 15
TNNT2 (OMIM 115195) -> Cardiomyopathy, Familial Hypertrophic, 2
TPM1 (OMIM 115196) -> Cardiomyopathy, Familial Hypertrophic, 3
MYBPC3 (OMIM 115197) -> Cardiomyopathy, Familial Hypertrophic, 4
PRKAG2 (OMIM 600858) -> Cardiomyopathy, Familial Hypertrophic, 6
MYL3 (OMIM 608751) -> Cardiomyopathy, Familial Hypertrophic, 8
